Disease: peroxisomal acyl-CoA oxidase deficiency
Species: Danio rerio
Database: Alliance of Genome Resources disease annotations
Description: A peroxisomal disease that is characterized by hypotonia and seizures in the neonatal period and neurological regression in early infancy that has material basis in homozygous mutation in the ACOX1 gene on chromosome 17q25.1.
Identifier: DOID:0050797
Synonyms: ACYL-COA OXIDASE DEFICIENCY; peroxisomal acyl-coenzyme A oxidase; pseudoneonatal adrenoleukodystrophy; straight-chain ACYL-COA oxidase deficiency
Parent terms: is a autosomal recessive disease; is a adrenoleukodystrophy; is a lipid metabolism disorder; is a peroxisomal disease
Evidence codes: IEA electronic annotation

Associated genes (1):
- acox1 (acyl-CoA oxidase 1, palmitoyl): implicated via orthology, IEA based on ACOX1 (Hsa), Acox1 (Mmu)
